Organism: Bos taurus
Source: Gene Ontology annotations
Aspect: biological process
Evidence codes: IEA electronic annotation; ISS sequence or structural similarity

Genes annotated directly (2):
- HOXA11 (homeobox A11): involved in, ISS
- IL34 (interleukin 34): involved in, IEA

Further genes annotated to more specific terms (169):
STAT5B, PRKCA, IL4, TLR9, SS18L1, NKAP, INS, CAPRIN2, ISLR, OPRM1, DUSP10, CD4, SART1, CDKL3, TRIM32, ROCK1, PLA2G3, KDM1A, CAMK2B, BSP1, PLXNB1, RHOA, RASSF10, LOC100847317, JUP,
BSP3, VNN1, TWF2, KAT5, LEF1, RHOH, RIPK1, BRD2, NOTCH2, CTNNBIP1, PLAG1, SOCS5, MYOG, TGM2, PAFAH1B1, PCID2, SHOX2, NLRP3, PRKCH, IL23A, DLK1, IL7, PPP3CA, AGER, SMAD7,
ELSPBP1, ISLR2, FOXO3, LOC100299268, IL6, DCT, NOTCH1, PRKCI, SMARCD3, ACTN3, CSF1, GPER1, MYOD1, GLI3, S1PR2, NAP1L1, BMP4, ANKRD27, IL4I1, VSIR, DCSTAMP, TMPRSS12, CDH2, PLXND1, ANXA1,
IHH, IL1B, HCLS1, SHH, DDRGK1, CX3CR1, RASGRP1, F11R, SNW1, POU4F1, IL17A, OCSTAMP, DHX36, SOX12, SIRT2, FXR1, SOX10, RAG1, NEFL, MME, NCKAP1L, POU4F2, PIK3C3, HES1, MAP6,
MEGF8, SLITRK1, CUL7, BNC1, EEIG1, TRAF6, BOLA-DRA, MYF5, NFKBIZ, TENM4, NUMBL, BMPR2, TNFRSF11A, ZFYVE27, SEMA7A, FXR2, HAX1, EP300, MAP3K13, AMBRA1, FADD, CAPRIN1, CD27, EGR2, FBXW8,
XBP1, IL12B, CD74, GATA3, VIM, FOXP3, CUX2, MMP14, RELN, NUMB, PIK3R6, OBSL1, CDH5, ZAP70, SYK, PTGS2, CTNNB1, TGFB1, TNFSF11, CLEC7A, PLXNB3, ZNF335, LRP2, SERPINF1, EFNA5,
PCK1, SEMA4D, TESC, RAB21, DSCAM, ZBTB1, IFNG, SOCS1, STAT5A, ZNF365, SERPINE2, ZNF488, TNFSF9, MYF6, WNT2, SOX8, PROC, PTN, BSP5

GO term: positive regulation of cell development
Any process that increases the rate, frequency or extent of the progression of the cell over time, from its formation to the mature structure. Cell development does not include the steps involved in committing a cell to a specific fate.
Identifier: GO:0010720
Parent terms: is a positive regulation of cell differentiation; is a regulation of cell development
Regulates: positively regulates cell development
Child terms with annotated genes: positive regulation of cell morphogenesis (14); positive regulation of skeletal muscle fiber development (6); positive regulation of neurogenesis (75); positive regulation of cardiac muscle fiber development (1); positive regulation of endothelial cell development (4); positive regulation of chondrocyte development (1); positive regulation of cell maturation (15); positive regulation of hemopoiesis (73); positive regulation of intestinal epithelial cell development (1)
